retinal cone cell fate specification
Danio rerio, ZFIN single-gene phenotypes, by affected structure or process

The process in which a cell becomes capable of differentiating autonomously into a retinal cone cell in an environment that is neutral with respect to the developmental pathway; upon specification, the cell fate can be reversed.

Identifier: GO:0042672
Parent terms: is a photoreceptor cell fate specification; part of retinal cone cell fate commitment
Aspect: biological process

Genes whose perturbation gives this phenotype (1):
- hes4 (hes family bHLH transcription factor 4): (process quality) her9<uky2/uky2> ZDB-PUB-200711-8
